regulation of response to interferon-gamma
Homo sapiens, Harmonizome dataset GO Biological Process Annotations 2015

Any process that modulates the rate, frequency or extent of a response to interferon-gamma. Response to interferon gamma is a change in state or activity of a cell or an organism (in terms of movement, secretion, enzyme production, gene expression, etc.) as a result of an interferon-gamma stimulus. (Gene Ontology, GO_0060330)

Link: http://amigo.geneontology.org/amigo/term/GO:0060330
Set type: biological process

Genes (24):
NLRC5, PTPN6, SOCS1, HPX, IFNGR1, NR1H3, PIAS1, TXK, STAT1, IFNG, PPARG, CDC37, PTPN1, HSP90AB1, JAK2, PARP9, JAK1, SOCS3, PTPN11, NR1H2, IFNGR2, PTPN2, SUMO1, MED1
